Compound: AMINOSALICYLIC ACID
Species: Homo sapiens
Database: Probes & Drugs

Targets (11):
- CHUK (component of inhibitor of nuclear factor kappa B kinase complex): inhibitor
- ALOX5 (arachidonate 5-lipoxygenase): inhibitor
- PTGS1 (prostaglandin-endoperoxide synthase 1): modulator
- TDP1 (tyrosyl-DNA phosphodiesterase 1): biochemical pActivity 4.35
- PTGS2 (prostaglandin-endoperoxide synthase 2): inhibitor
- DHFR (dihydrofolate reductase): modulator
- POLB (DNA polymerase beta): biochemical pActivity 5.0
- FOLA: inhibitor; drug target
- TGR: biochemical pActivity 5.45
- KDM4E (lysine demethylase 4E): biochemical pActivity 4.6
- MAPT (microtubule associated protein tau): biochemical pActivity 4.8
